Disease: Trisomy 21, Meiotic Nondisjunction
Species: Homo sapiens
Database: DisGeNET, curated associations
UMLS: C0432417
Class: Disease or Syndrome

Associated genes (19):
- CALCA (calcitonin related polypeptide alpha): score 0.30; CTD; 1 papers
- DCR (Down syndrome chromosome region): score 0.30; CTD; 0 papers
- RCAN1 (regulator of calcineurin 1): score 0.30; CTD; 1 papers
- GATA1 (GATA binding protein 1): score 0.30; CTD; 0 papers
- GSTM2 (glutathione S-transferase mu 2): score 0.30; CTD; 1 papers
- CXCL8 (C-X-C motif chemokine ligand 8): score 0.30; CTD; 1 papers
- MTHFR (methylenetetrahydrofolate reductase): score 0.30; CTD; 4 papers
- NTF3 (neurotrophin 3): score 0.30; CTD; 1 papers
- S100B (S100 calcium binding protein B): score 0.30; CTD; 1 papers
- SLC19A1 (solute carrier family 19 member 1): score 0.30; CTD; 2 papers
- SOD1 (superoxide dismutase 1): score 0.30; CTD; 1 papers
- PRDX2 (peroxiredoxin 2): score 0.30; CTD; 1 papers
- VIP (vasoactive intestinal peptide): score 0.30; CTD; 1 papers
- PRDX6 (peroxiredoxin 6): score 0.30; CTD; 1 papers
- MIRLET7C (microRNA let-7c): score 0.30; CTD; 1 papers
- MIR125B2 (microRNA 125b-2): score 0.30; CTD; 1 papers
- MIR155 (microRNA 155): score 0.30; CTD; 1 papers
- MIR99A (microRNA 99a): score 0.30; CTD; 1 papers
- MIR802 (microRNA 802): score 0.30; CTD; 1 papers
